# hypoglossal nerve disease

Organism: Homo sapiens
Source: Alliance of Genome Resources disease annotations
Evidence codes: IEA electronic annotation

A glossopharyngeal nerve disease that is located in the hypoglossal nerve (twelfth cranial nerve).

Associated genes (20):
- ACVR1B (activin A receptor type 1B): marker via orthology, IEA based on Acvr1b (Rno)
- ADAMTS1 (ADAM metallopeptidase with thrombospondin type 1 motif 1): marker via orthology, IEA based on Adamts1 (Rno)
- AIF1 (allograft inflammatory factor 1): marker via orthology, IEA based on Aif1 (Rno)
- CSNK2B (casein kinase 2 beta): marker via orthology, IEA based on Csnk2b (Rno)
- FGF2 (fibroblast growth factor 2): marker via orthology, IEA based on Fgf2 (Rno)
- FGFR1 (fibroblast growth factor receptor 1): marker via orthology, IEA based on Fgfr1 (Rno)
- GFRA1 (GDNF family receptor alpha 1): marker via orthology, IEA based on Gfra1 (Rno)
- IL1R1 (interleukin 1 receptor type 1): marker via orthology, IEA based on Il1r1 (Rno)
- MCAM (melanoma cell adhesion molecule): marker via orthology, IEA based on Mcam (Rno)
- MME (membrane metalloendopeptidase): marker via orthology, IEA based on Mme (Rno)
- PRKACA (protein kinase cAMP-activated catalytic subunit alpha): marker via orthology, IEA based on Prkaca (Rno)
- PRKACB (protein kinase cAMP-activated catalytic subunit beta): marker via orthology, IEA based on Prkacb (Rno)
- RET (ret proto-oncogene): marker via orthology, IEA based on Ret (Rno)
- SMAD1 (SMAD family member 1): marker via orthology, IEA based on Smad1 (Rno)
- SMAD2 (SMAD family member 2): marker via orthology, IEA based on Smad2 (Rno)
- SMAD3 (SMAD family member 3): marker via orthology, IEA based on Smad3 (Rno)
- SMAD4 (SMAD family member 4): marker via orthology, IEA based on Smad4 (Rno)
- SMAD7 (SMAD family member 7): marker via orthology, IEA based on Smad7 (Rno)
- SMAD9 (SMAD family member 9): marker via orthology, IEA based on Smad9 (Rno)
- TXNRD1 (thioredoxin reductase 1): marker via orthology, IEA based on Txnrd1 (Rno)

Identifier: DOID:13814
Synonyms: cranial nerve XII diseases; cranial nerve XII disorders; disorder of 12th nerve; disorder of hypoglossal [12th] nerve; disorder of hypoglossal nerve; disorder of XII nerve
Parent terms: is a glossopharyngeal nerve disease
